positive regulation of activin receptor signaling pathway
Homo sapiens, Harmonizome dataset GO Biological Process Annotations

Any process that activates or increases the frequency, rate or extent of the activity of any activin receptor signaling pathway. (Gene Ontology, GO_0032927)

Link: http://amigo.geneontology.org/amigo/term/GO:0032927
Set type: biological process
Association: gene-biological process associations from curated gene annotations
Measurement: association by literature curation

Genes (8):
CSNK2B, SMAD2, ACVR2A, SYNJ2BP, NODAL, FGF9, ACVR2B, ACVR1B
